Organism: Homo sapiens
Source: miEAA, miRPathDB Reactome mature

microRNAs (4):
hsa-miR-875-3p, hsa-miR-6878-5p, hsa-miR-1909-3p, hsa-miR-6722-3p

microRNA set: Assembly of Viral Components at the Budding Site
